Natural killer cell, Bone marrow, Hepatocellular Cancer
Mus musculus, CellMarker 2.0

Cell Ontology: CL:0000623
Papers: Human mesenchymal stem cells promote tumor growth via MAPK pathway and metastasis by epithelial mesenchymal transition and integrin α5 in hepatocellular carcinoma. Cell death & disease 2019 (PMID 31142737)
Tissue: Bone marrow
Condition: Hepatocellular Cancer

Marker genes (1):
- Ncam1 (neural cell adhesion molecule 1): reported as CD56; experiment (PMID 31142737)
